DevR-1 iModulon
Mycobacterium tuberculosis H37Rv, iModulonDB, dataset modulome

Regulator: devR
Function: Transcription factor that is one of the primary regulators of hypoxia onset response
Category: Redox
Overlap with the known regulon: precision 4%, recall 50%
Method: independent component analysis of an RNA expression compendium
Expression variance explained: 5.12%

Member genes:
- Rv0079: hypothetical protein [Translation, ribosomal structure and biogenesis]
- Rv0080: hypothetical protein [Transcription]
- Rv0569: hypothetical protein [Signal transduction mechanisms]
- Rv1733c: transmembrane protein
- narX (Rv1736c): nitrate reductase-like protein NarX [Energy production and conversion]
- narK2 (Rv1737c): nitrate/nitrite transporter [Inorganic ion transport and metabolism]
- Rv1738: hypothetical protein [Function unknown]
- Rv1813c: hypothetical protein [Function unknown]
- Rv1996: universal stress protein [Signal transduction mechanisms]
- ctpF (Rv1997): cation transporter ATPase F [Inorganic ion transport and metabolism]
- fdxA (Rv2007c): ferredoxin [Energy production and conversion]
- Rv2030c: hypothetical protein [Function unknown]
- hspX (Rv2031c): alpha-crystallin [Post-translational modification, protein turnover,and chaperones]
- acg (Rv2032): NAD(P)H nitroreductase [Energy production and conversion]
- TB31.7 (Rv2623): universal stress protein [Signal transduction mechanisms]
- hrp1 (Rv2626c): hypoxic response protein [Function unknown]
- Rv2627c: hypothetical protein [Function unknown]
- Rv2628: hypothetical protein
- Rv3127: hypothetical protein [Energy production and conversion]
- tgs1 (Rv3130c): diacyglycerol O-acyltransferase [Lipid transport and metabolism]
- Rv3131: NAD(P)H nitroreductase [Energy production and conversion]
- Rv3134c: universal stress protein [Signal transduction mechanisms]
